# PMC2279152__F1

Organism: Homo sapiens
Source: Harmonizome dataset PFOCR Pathway Figure Associations 2023
Set type: pathway

Apoptosis signalling pathways (Pathway Figure Optical Character Recognition, )

Genes (9):
APAF1, BAX, BCL2, BID, CASP3, FADD, FAS, HTRA2, XIAP

Study: PMC2279152
Link: https://pfocr.wikipathways.org/figures/PMC2279152__F1.html
